Organism: Homo sapiens
Source: MSigDB 2026.2.Hs, Human Phenotype Ontology

Members (17):
- ABCD3 (ATP binding cassette subfamily D member 3)
- DST (dystonin)
- GDAP1 (ganglioside induced differentiation associated protein 1)
- GIPC1 (GIPC PDZ domain containing family member 1)
- HAAO (3-hydroxyanthranilate 3,4-dioxygenase)
- JAG1 (jagged canonical Notch ligand 1)
- LONP1 (lon peptidase 1, mitochondrial)
- LRP12 (LDL receptor related protein 12)
- MATR3 (matrin 3)
- MFN2 (mitofusin 2)
- NOTCH2NLC (notch 2 N-terminal like C)
- NUTM2B-AS1 (NUTM2B antisense RNA 1)
- PRX (periaxin)
- RILPL1 (Rab interacting lysosomal protein like 1)
- SH3TC2 (SH3 domain and tetratricopeptide repeats 2)
- SLC5A7 (solute carrier family 5 member 7)
- TRPV4 (transient receptor potential cation channel subfamily V member 4)

Set: HP_VOCAL_CORD_PARESIS
Vocal cord paresis. Decreased strength of the vocal folds. [https://orcid.org/0000-0002-0736-9199]
Exact source: HP:0001604
